# PD181304

Organism: Homo sapiens
Source: Probes & Drugs

Targets (7):
- ADRA1A (adrenoceptor alpha 1A): biochemical pActivity 8.93
- ADRA1B (adrenoceptor alpha 1B): biochemical pActivity 6.87
- CHRNA4 (cholinergic receptor nicotinic alpha 4 subunit): cellular pActivity 4.26
- CHRNA7 (cholinergic receptor nicotinic alpha 7 subunit): cellular pActivity 4.04
- CHRNB2 (cholinergic receptor nicotinic beta 2 subunit): cellular pActivity 4.26
- DRD1 (dopamine receptor D1): biochemical pActivity 7.24
- DRD2 (dopamine receptor D2): biochemical pActivity 6.06
